Organism: Homo sapiens
Source: Harmonizome dataset HPO Gene-Disease Associations
Set type: phenotype
Association: gene-phenotype associations by mapping disease genes to disease phenotypes
Measurement: association by data aggregation

Genes (766):
SLC17A8, ACTC1, SEMA3E, MT-ATP8, NSD1, ITM2B, MGP, SF3B4, CCDC50, TTC19, NEU1, HDAC8, GDNF, MYO15A, MT-CO2, GJB2, RP1, PAX1, GRHL2, NDUFS8, NDUFA1, ADCY1, HOXA1, MOGS, UGT1A1,
CHD7, MYCN, FGF17, GUCY2D, FGFR1, RUNX2, SEMA3A, L2HGDH, SLC26A2, PTDSS1, EPG5, SEMA4A, MAPK1, PORCN, PRPF31, GATA1, DNAI1, GUSB, PRPF4, BBS5, FASTKD2, ACOX1, DHCR7, PRPF6, SNAP29,
SDCCAG8, TSPEAR, CDK5RAP2, ORC1, DSPP, KISS1R, NDRG1, IDH3B, WDR11, HSD17B4, RDH12, ACTB, PCDH15, RTEL1, B3GLCT, MYD88, AK2, PEX2, NOP10, NAA10, NDUFA10, GSC, EYS, KLLN, CATSPER2,
XPA, PEX19, OTOA, PRRT2, MASP1, USB1, SLC26A5, SLC4A11, TCF12, MT-TW, KCNJ13, LRTOMT, SOX9, TMPO, FUCA1, GLYCTK, CERKL, SUCLG1, FOXI1, NOG, CLCNKB, PTEN, PHEX, PHF6, PTPN22,
TRPV3, GJC2, MERTK, SCN1A, TMIE, POU4F3, ATP1A2, PNPLA2, LMX1B, AIFM1, FANCB, ESPN, FLNA, CCBE1, CHRNG, TERC, PEX5, ASCL1, MT-ND4, SMPX, COL2A1, IGF1, PET100, SEM1, ADK,
OTOF, PNPLA1, ABHD12, NLRP3, CASK, YAP1, MYO6, CISD2, MYO1A, CHST3, CTLA4, KAT6B, BAZ1B, GATAD1, PRKAR1A, COL11A2, GIPC3, ROBO3, DNMT1, KIT, LIMK1, BCR, TK2, PRDM5, SBF2,
OPA1, TWNK, PNPT1, MT-ND1, SETBP1, GPC3, G6PC3, ATP1A3, ALMS1, FANCF, NAGLU, FLRT3, SUMF1, PIEZO2, ARL6, DKC1, ERCC6, ABCA4, EYA1, FAM161A, TRIM32, ARID1A, ERF, ROR2, CA4,
STRC, LDB3, NDUFS3, ALX3, POMK, COMT, MEOX1, NSUN2, NSD2, NDUFS1, FARS2, ACSL4, FIG4, SALL1, CNTN4, ELAC2, NIPBL, MBTPS2, PEX16, PTH1R, TUB, CNGB1, GSDME, SUCLA2, DDX11,
BRCA2, BRIP1, SLC19A2, NDUFB9, NDUFA9, CFAP418, GLB1, COCH, FLII, POLR1C, SAG, LRAT, PROKR2, NRAS, HOXA2, CDHR1, COL4A5, TNFRSF11A, FTO, TBX4, PEPD, A2ML1, PIK3CA, FANCM, IMPG2,
CLIP2, GDF3, TYR, RAD51C, SKI, WHRN, ATP6V0A4, KRAS, ADAMTSL2, SIX6, SC5D, SPRY4, ARSL, ARVCF, RFC2, NSDHL, MT-TF, PRCD, SOST, TFAP2B, FAT4, DCAF17, WFS1, KCNQ1, PGM3,
CHCHD10, DMD, KCNE5, EDN3, PLOD3, TYMP, SOX11, RLBP1, HBB, TCTN3, NDUFS7, PLP1, PRPF8, BTD, PIGV, GBA2, NDUFAF3, RAF1, RAI1, GP1BB, LARS2, ADGRV1, POU3F4, TCAP, GBA1,
ERCC4, ORC6, USH1G, HDAC4, DHODH, PIK3R1, PROK2, THRB, CTC1, IDS, RP2, MT-TL1, PTCH1, MKKS, HS6ST1, EHMT1, TTN, SGCD, MT-TH, ZNF513, ECE1, ILDR1, TNNT2, RNASET2, MKS1,
TRPV4, FGFR3, DUSP6, TTR, HESX1, MT-ND5, DUX4, MED12, ERCC3, NRTN, BPNT2, CDT1, NLRP12, HARS1, NELFA, SDHC, SLC52A3, SALL4, PIGA, PITX2, NDUFA11, CHN1, BRAF, CDH23, PCARE,
PRPH2, ACY1, PDE6B, ARSB, FOXRED1, LHX3, MYH3, FANCA, RECQL4, FGF3, BAG3, NR5A1, FANCI, AIPL1, SPTLC1, PRPS1, SDHA, DNASE1L3, POLA1, BBIP1, CACNA1A, POLG, NDP, CRYAB, NDUFB3,
NEXN, PEX6, NDUFV1, GJB6, RPGR, HGSNAT, FANCC, FRAS1, AKT1, SNX10, LRP2, KLHL7, BBS12, STAMBP, CERS3, ACVR1, KCNE1, VHL, SRCAP, ALOX12B, ABCD1, MANBA, DIAPH3, ACTG1, EBP,
DOLK, SOX3, SLX4, COX14, CD151, TP63, FHL2, LOXHD1, GLI3, SDHB, MARVELD2, FBN1, VCL, COL9A3, ERCC5, RP9, TACO1, CHST14, SERPINB6, BBS10, BBS7, MYBPC3, KCNQ4, TRIOBP, PQBP1,
PEX10, FANCD2, MARS2, NDUFAF1, BMP15, LZTFL1, BSND, POLR1D, EDN1, HLA-DPB1, DES, GJB1, TINF2, SQSTM1, PHOX2B, ANKRD11, GUCA1B, ARL2BP, VIPAS39, PDE6G, LETM1, KIF7, IGBP1, CLCN7, NIPAL4,
CRKL, NAGA, FKBP14, RAB40AL, CREBBP, POLD1, TIMM8A, NDUFS2, SH3TC2, RPGRIP1, VPS13B, FGF8, GLA, FERMT1, CNGA1, MT-TP, HARS2, NHP2, COQ6, TNNI3, GATA3, ERCC8, COX6B1, PDZD7, RDX,
MYH7, GMPPA, NSMF, RGR, BEST1, PLN, NDUFS4, COX15, SYNE4, MT-TE, NOTCH3, NDUFAF5, RPE65, ALG11, KIZ, LAMA4, SNRNP200, COL7A1, SLC29A3, MYH9, CSPP1, SLC52A2, IDUA, BCOR, GJB4,
COL1A1, MITF, COL10A1, CLCNKA, TFAP2A, MT-TS1, TMPRSS3, GALE, PRRX1, GJB3, SLC7A14, GATA2, IL17RD, NF2, MFN2, ACTN2, SMARCB1, GABRD, GNAS, SGSH, MT-TQ, ASPA, LHFPL5, IFT27, GRIP1,
GNS, AAAS, SLITRK6, NDUFAF4, COX7B, GAA, MIR96, PRPF3, PSEN1, ABHD5, SNAI2, PRDM16, EDNRB, ROM1, NPHP1, ARID1B, MT-ND6, FANCG, LMNB1, AP1S2, FEZF1, MYO3A, COLEC11, BCAP31, ZNF469,
DNAAF3, CSRP3, RHO, GPSM2, FGF10, BBS9, ORC4, HNF1B, COL9A2, TWIST1, CIB2, SULF1, PDK3, RMND1, PEX1, DLX5, EFNB1, PIGL, ALOXE3, ZBTB20, MT-TS2, TBX2, SMARCE1, PROM1, ABCC9,
MYPN, COL4A4, FKTN, IQCB1, SMARCA4, RAD21, FGFR2, NUBPL, PEX11B, PRTN3, CRX, NDUFS6, TBX22, SHOC2, DIAPH1, NMNAT1, TBX1, MT-CO3, PTPRQ, ASPM, AMER1, NDUFAF6, SDHD, USH2A, HCCS,
USH1C, FLNB, EFTUD2, MT-CO1, TGFB1, EXT1, FAM20C, CLRN1, RET, SMC3, PMP22, SPATA7, TOPORS, FSCN2, GDF6, PLA2G6, PAX3, OTX2, MYH6, NFIX, PDE6A, IRX5, COX10, FANCE, NDUFAF2,
TNNC1, KDM6A, RRM2B, FANCL, CHSY1, DMP1, PCNT, PEX12, VPS33B, AMMECR1, RBP3, CLPP, TULP1, DHDDS, ATRX, WRAP53, BCS1L, TMC1, FREM2, LCA5, GJA1, CHL1, TXNRD2, ABCA12, GTF2IRD1,
COL11A1, SCN5A, SOS1, COL1A2, TBC1D24, NEK2, SMC1A, LIG4, NOTCH2, TPRN, HGF, PALB2, GALC, NDUFA12, WNT10B, TTC8, RPS6KA3, SMAD4, NR2E3, OFD1, ABCB6, BMP4, SOX10, ANTXR1, TCIRG1,
ST3GAL5, TNFRSF11B, TACR3, FRG1, RBM8A, LRP5, PSEN2, TBL2, BBS2, RBM20, PEX13, HSD17B10, WNT5A, SOX2, LMNA, TUBB4A, SERAC1, BBS4, LHX1, SLC33A1, PEX7, MGAT2, GTF2I, LEMD3, UFD1,
NDUFA2, WDPCP, COL4A3, MPZ, TBX6, PEX3, NDUFV2, TPM1, ATP6V1B1, TERT, LMNB2, KCNAB2, GDF5, GMPPB, RAB23, MYH14, SMCHD1, CDC6, ANOS1, GALNS, PEX26, PAX2, SIX1, FGF9, BBS1,
KCNJ10, TNFSF11, LRP4, FSHR, IMPDH1, ERCC1, CEP57, TAFAZZIN, ESRRB, RD3, UBR1, TRPS1, ERCC2, TECTA, CEP290, GFER, XPNPEP3, COL9A1, ARHGEF6, MT-TK, PHYH, SLC25A4, PDE4D, EYA4, BTRC,
SIX5, TGM1, TCOF1, MYO7A, MAN2B1, COQ2, HIRA, FBXW4, SURF1, FMR1, KMT2D, DIABLO, CTSA, BTK, RIT1, ELN, CRBN, PJVK, HOXA11, PEX14, FOXC1, SLC26A4, DSG2, COA5, COX20,
POR, L1CAM, PTPN11, PSMC3IP, NR4A2, CRB1, CLDN14, ACO2, SLCO5A1, DCHS1, SHANK3, MAK, ANKH, NRL, BEAN1, ASXL1

Set: hearing impairment
A decreased magnitude of the sensory perception of sound. (Human Phenotype Ontology, HP_0000365)
Link: http://compbio.charite.de/hpoweb/showterm?id=HP:0000365
